Organism: Homo sapiens
Source: Enrichr library Rummagene kinases
Set type: gene sets mined from supplementary tables of open-access papers
Resource: https://rummagene.com/

Genes (51):
- PRKCZ (protein kinase C zeta)
- PRSS8 (serine protease 8)
- SPINK1 (serine peptidase inhibitor Kazal type 1)
- GGT1 (gamma-glutamyltransferase 1)
- TUSC3 (tumor suppressor candidate 3)
- TJP3 (tight junction protein 3)
- GGT2P (gamma-glutamyltransferase 2, pseudogene)
- HIP1 (huntingtin interacting protein 1)
- MAD1L1 (mitotic arrest deficient 1 like 1)
- PDE4D (phosphodiesterase 4D)
- VPS52 (VPS52 subunit of GARP complex)
- IRAK4 (interleukin 1 receptor associated kinase 4)
- GGT3P (gamma-glutamyltransferase 3 pseudogene)
- FOXP4 (forkhead box P4)
- KDELR1 (KDEL endoplasmic reticulum protein retention receptor 1)
- RRAS (RAS related)
- GGTLC2 (gamma-glutamyltransferase light chain 2)
- GALNT3 (polypeptide N-acetylgalactosaminyltransferase 3)
- RNF130 (ring finger protein 130)
- JUP (junction plakoglobin)
- GREB1 (growth regulating estrogen receptor binding 1)
- VAV3 (vav guanine nucleotide exchange factor 3)
- PLAUR (plasminogen activator, urokinase receptor)
- GOLGA4 (golgin A4)
- JAK2 (Janus kinase 2)
- SULT2B1 (sulfotransferase family 2B member 1)
- TNFSF10 (TNF superfamily member 10)
- FHIT (fragile histidine triad diadenosine triphosphatase)
- TPBG (trophoblast glycoprotein)
- IVNS1ABP (influenza virus NS1A binding protein)
- NFIC (nuclear factor I C)
- OLFM1 (olfactomedin 1)
- PRDX2 (peroxiredoxin 2)
- MYH14 (myosin heavy chain 14)
- SIL1 (SIL1 nucleotide exchange factor)
- SERINC3 (serine incorporator 3)
- PON1 (paraoxonase 1)
- RNASEL (ribonuclease L)
- MBD2 (methyl-CpG binding domain protein 2)
- UMPS (uridine monophosphate synthetase)
- MTHFR (methylenetetrahydrofolate reductase)
- NPPA (natriuretic peptide A)
- TET2 (tet methylcytosine dioxygenase 2)
- PPARA (peroxisome proliferator activated receptor alpha)
- IL16 (interleukin 16)
- USO1 (USO1 vesicle transport factor)
- PPFIBP2 (PPFIB scaffold protein 2)
- PODXL (podocalyxin like)
- GGTLC3 (gamma-glutamyltransferase light chain family member 3)
- TOP2A (DNA topoisomerase II alpha)
- GGTLC1 (gamma-glutamyltransferase light chain 1)

Gene set: PMC6039466-41598 2018 28739 MOESM1 ESM.docx-3-FGFR4 FGFR4
Study: PMC6039466
